GO term: acetyl-CoA synthetase activity
Species: Xenopus laevis
Database: Gene Ontology annotations
Description: Catalysis of the reaction: acetate + ATP + CoA = acetyl-CoA + AMP + diphosphate.
Identifier: GO:0003987
Synonyms: acetate-CoA ligase activity; acetyl-coenzyme A synthetase activity
Parent terms: is a CoA-ligase activity
Aspect: molecular function
Evidence codes: IEA electronic annotation

Genes annotated directly: enables, IEA (5):
- acss1.L (acyl-CoA synthetase short chain family member 1 L homeolog)
- acss2.L (acyl-CoA synthetase short chain family member 2, gene 1 L homeolog)
- acss3.L (acyl-CoA synthetase short chain family member 3 L homeolog)
- acss2.2.L (acyl-CoA synthetase short-chain family member 2, gene 2 L homeolog)
- acss1.S (acyl-CoA synthetase short chain family member 1 S homeolog)
